ureteropelvic junction atresia
Mus musculus, Mouse Genome Informatics, Mammalian Phenotype annotations of single-gene genotypes

congenital absence or closure of the connection between the ureter and the renal pelvis

Identifier: MP:0011489
Synonyms: pelviureteric junction atresia
Parent terms: is a abnormal ureteropelvic junction morphology

Genes whose perturbation gives this phenotype (1):
- Agtr2 (angiotensin II receptor, type 2): Agtr2<tm1Tin>/Y PMID:10024874; Agtr2<tm1Tin>/Agtr2<tm1Tin> PMID:10024874
